Calcification of Aortic Valve
Rattus norvegicus, Rat Genome Database disease ontology annotations

Identifier: DOID:9004397
Synonyms: aortic valve calcification; calcific aortic stenosis; calcific aortic valve disease; calcification of aortic valve
Parent terms: is a aortic valve stenosis; is a calcinosis
Child terms with annotated genes: aortic valve disease 1 (5)
Evidence codes: IDA direct assay; IEP expression pattern; ISO sequence orthology

Genes annotated directly (11):
- Dll4 (delta like canonical Notch ligand 4): ameliorates, ISO PMID:22699504
- Notch1 (notch receptor 1): ISO from CTD PMID:16025100
- Akt1 (AKT serine/threonine kinase 1): ISO from CTD PMID:23308213
- Ptpn1 (protein tyrosine phosphatase, non-receptor type 1): ISO PMID:35958694
- Meis2 (Meis homeobox 2): ISO PMID:30594396
- Slc20a1 (solute carrier family 20 member 1): ISO from CTD PMID:23308213
- Tp53 (tumor protein p53): ISO from CTD PMID:29358327
- Cd40lg (CD40 ligand): treatment, IDA PMID:24374105
- Pth (parathyroid hormone): disease progression, IEP PMID:22634235
- Ptgs2 (prostaglandin-endoperoxide synthase 2): ISO PMID:25722432 | disease progression, ISO PMID:25722432
- Hspd1 (heat shock protein family D (Hsp60) member 1): severity, ISO PMID:15120829

Further genes annotated to more specific terms (4):
- Smad6 (SMAD family member 6)
- Tbx20 (T-box transcription factor 20)
- Il6 (interleukin 6)
- Enpp1 (ectonucleotide pyrophosphatase/phosphodiesterase 1)
